# Ubiquitin-conjugating enzyme/RWD-like

Organism: Homo sapiens
Source: Harmonizome dataset InterPro Predicted Protein Domain Annotations
Set type: protein domain
Association: protein-protein domain associations by sequence similarity to domain signatures
Measurement: association by computational motif search

Genes (52):
RWDD4, RNF25, UBE2U, UBE2N, AKTIP, UBE2S, PEDS1-UBE2V1, UEVLD, UBE2D3, RWDD2A, UBE2E3, TSG101, UBE2R2, UBE2E1, UBE2D4, RWDD3, UBE2G2, UFC1, UBE2C, UBE2QL1, UBE2Z, UBE2V2, UBE2Q1, UBE2O, VPS37A,
UBE2W, UBE2F, RWDD1, UBE2NL, UBE2D2, RWDD2B, UBE2B, UBE2A, UBE2E2, UBE2M, UBE2J1, EIF2AK4, UBE2G1, UBE2L6, UBE2D1, RNF14, WDR59, UBE2L3, BIRC6, UBE2Q2, UBE2H, UBE2I, UBE2T, IMPACT, UBE2J2,
UBE2K, CDC34

Link: https://www.ebi.ac.uk/interpro/entry/IPR016135
